GO term: regulation of meiosis I spindle assembly checkpoint
Species: Rattus norvegicus
Database: Gene Ontology annotations
Description: Any process that modulates the frequency, rate or extent of the meiosis I spindle assembly checkpoint.
Identifier: GO:1905325
Parent terms: is a regulation of meiosis I; is a regulation of spindle checkpoint; is a regulation of metaphase/anaphase transition of meiotic cell cycle
Regulates: regulates meiosis I spindle assembly checkpoint signaling
Aspect: biological process
Evidence codes: IEA electronic annotation; ISO sequence orthology; ISS sequence or structural similarity

Genes annotated directly (1):
- Zwint (ZW10 interacting kinetochore protein): involved in, ISS; IEA; ISO
